Organism: Rattus norvegicus
Source: Rat Genome Database disease ontology annotations
Evidence codes: ISO sequence orthology

Genes annotated directly (2):
- Il2 (interleukin 2): ISO from CTD PMID:8635092
- Nod2 (nucleotide-binding oligomerization domain containing 2): ISO from ClinVar PMID:25741868

Disease: Asthenia
Clinical sign or symptom manifested as debility, or lack or loss of strength and energy.
Identifier: DOID:9003000
Synonyms: Asthenias
Parent terms: is a Signs and Symptoms
